Organism: Mus musculus
Source: Gene Ontology annotations
Aspect: biological process
Evidence codes: IBA biological aspect of ancestor; IDA direct assay; IEA electronic annotation; IMP mutant phenotype; ISO sequence orthology; ISS sequence or structural similarity; NAS non-traceable author statement

Genes annotated directly (63):
- Bhlhe40 (basic helix-loop-helix family, member e40): involved in, IMP PMID:30012868
- Adcy1 (adenylate cyclase 1): involved in, IMP PMID:24048828
- Cdk1 (cyclin dependent kinase 1): involved in, ISS; IEA; ISO
- Cry1: involved in, IMP PMID:10217146; IMP PMID:19833968; IMP PMID:21236481; IMP PMID:23575670; 2 more
- Per1: involved in, IMP PMID:11395012
- Mapk9 (mitogen-activated protein kinase 9): involved in, IMP PMID:22441692; IEA
- Ppp1cc (protein phosphatase 1 catalytic subunit gamma): involved in, IMP PMID:21712997; IDA PMID:21930935; IBA; IEA; 1 more
- Rorb (RAR-related orphan receptor beta): involved in, IMP PMID:17303680
- Hnf4a (hepatic nuclear factor 4, alpha): involved in, IMP PMID:30530698; IEA; ISO
- Npas2 (neuronal PAS domain protein 2): involved in, IMP PMID:24048828; IEA
- Btrc (beta-transducin repeat containing protein): involved in, ISS; IEA; ISO
- Mapk8 (mitogen-activated protein kinase 8): involved in, IMP PMID:22441692; IEA
- Nr1d2 (nuclear receptor subfamily 1, group D, member 2): involved in, IDA PMID:23221024; IMP PMID:29533925; IEA
- Fbxw11 (F-box and WD-40 domain protein 11): involved in, ISS
- Noct (nocturnin): involved in, IMP PMID:22073225
- Per2: involved in, IMP PMID:11395012; IMP PMID:19917250
- Sirt6 (sirtuin 6): involved in, IMP PMID:30782483
- Fbxl3 (F-box and leucine-rich repeat protein 3): involved in, IMP PMID:17462724; IMP PMID:17463252; IMP PMID:23616524; IEA; 1 more
- Maged1 (MAGE family member D1): involved in, IMP PMID:20300063
- Clock: involved in, IMP PMID:30012868; IEA
- Csnk1e (casein kinase 1, epsilon): involved in, IMP PMID:21930935
- Prkaa2 (protein kinase, AMP-activated, alpha 2 catalytic subunit): involved in, IMP PMID:19833968
- Timeless: involved in, IMP PMID:23418588; IEA; ISO
- Cry2: involved in, IMP PMID:10217146; IMP PMID:23575670; IMP PMID:23616524
- Top2a (topoisomerase (DNA) II alpha): involved in, IMP PMID:24321095
- Drd4 (dopamine receptor D4): involved in, IMP PMID:24048828
- Pparg (peroxisome proliferator activated receptor gamma): involved in, IMP PMID:19041764
- Ppp1ca (protein phosphatase 1 catalytic subunit alpha): involved in, IMP PMID:21712997; IDA PMID:21930935; IBA; IEA; 1 more
- Usp7 (ubiquitin specific peptidase 7): involved in, IMP PMID:27123980; ISO
- Csnk1d (casein kinase 1, delta): involved in, IMP PMID:19414593; IMP PMID:21930935; IBA
- Kdm5c (lysine demethylase 5C): involved in, NAS PMID:21960634
- Prox1 (prospero homeobox 1): involved in, ISS; IEA; ISO
- Atg7 (autophagy related 7): involved in, IMP PMID:29937374
- Ube3a (ubiquitin protein ligase E3A): involved in, IMP PMID:24728990; IEA; ISO
- Prkdc (protein kinase, DNA activated, catalytic polypeptide): involved in, IMP PMID:24158435
- Ddb1 (damage specific DNA binding protein 1): involved in, IMP PMID:26431207
- Opn4 (opsin 4 (melanopsin)): involved in, IMP PMID:12808468; IBA
- Spsb4 (splA/ryanodine receptor domain and SOCS box containing 4): involved in, IEA; ISO
- Magel2 (MAGE family member L2): involved in, IMP PMID:22208286
- Sfpq (splicing factor proline/glutamine rich (polypyrimidine tract binding protein associated)): involved in, IMP PMID:22966205; IEA
- Ppara (peroxisome proliferator activated receptor alpha): involved in, IDA PMID:20159955
- Kdm5b (lysine demethylase 5B): involved in, NAS PMID:21960634
- Tardbp (TAR DNA binding protein): involved in, IMP PMID:27123980
- Nono (non-POU-domain-containing, octamer binding protein): involved in, IMP PMID:22966205
- Prkaa1 (protein kinase, AMP-activated, alpha 1 catalytic subunit): involved in, IMP PMID:19833968
- Fbxw7 (F-box and WD-40 domain protein 7): involved in, IMP PMID:27238018; IBA; IEA; ISO
- Rock2 (Rho-associated coiled-coil containing protein kinase 2): involved in, IMP PMID:23172836
- Rora (RAR-related orphan receptor alpha): involved in, IMP PMID:23172836
- Nr1d1 (nuclear receptor subfamily 1, group D, member 1): involved in, IMP PMID:19721697; IMP PMID:20159955; IMP PMID:29533925; ISO; 1 more
- Prkcg (protein kinase C, gamma): involved in, IMP PMID:23185022
- Mtor (mechanistic target of rapamycin kinase): involved in, IMP PMID:29750810
- Ezh2 (enhancer of zeste 2 polycomb repressive complex 2 subunit): involved in, IMP PMID:16717091; IEA; ISO
- Gsk3b (glycogen synthase kinase 3 beta): involved in, IMP PMID:28556462
- Ccar2 (cell cycle activator and apoptosis regulator 2): involved in, IMP PMID:23398316
- Pspc1 (paraspeckle protein 1): involved in, IMP PMID:22966205; IEA
- Hdac3 (histone deacetylase 3): involved in, IMP PMID:26776516
- Srrd (SRR1 domain containing): involved in, IMP PMID:28802827
- Pml (promyelocytic leukemia): involved in, IDA PMID:22274616
- Ppp1cb (protein phosphatase 1 catalytic subunit beta): involved in, IMP PMID:21712997; IDA PMID:21930935; IBA; IEA; 1 more
- Ppargc1a (peroxisome proliferative activated receptor, gamma, coactivator 1 alpha): involved in, IDA PMID:17476214
- Mapk10 (mitogen-activated protein kinase 10): involved in, IMP PMID:22441692; IEA
- Id2 (inhibitor of DNA binding 2): involved in, IMP PMID:19217292
- Siah2 (siah E3 ubiquitin protein ligase 2): involved in, IMP PMID:26392558; IEA; ISO

Genes annotated directly: involved in, ISS; ISO (4):
Kdm2a Klf10 Usp9x Hnrnpd

Further genes annotated to more specific terms (63):
Fbxl21, Ptger1, Ptgds, Uts2, Cipc, Crtc1, Sox14, Casp1, Nmu, Rbm4b, Opn5, Drd2, Pasd1, Oprl1, Ghrh, Ghrl, Drd3, Rorc, Mtnr1b, Thrap3, Piwil2, Adora1, Uts2r, Nkx2-1, Pde6b,
Sik1, Pmch, Sin3a, Trp53, Hcrtr2, Ptger4, Fxr1, Lepr, Csf2, Zfhx3, Cartpt, Parp1, Drd1, Kat5, Kcna2, Prkg1, Grin2b, Ptger2, Nps, Bmal1, Chrnb2, Per3, Bmal2, Adora2a, Adrb1,
Il6, Ada, Atoh7, Ptger3, Ghrhr, Alb, Mta1, Phlpp1, Cort, Rbm4, Nr2f6, Usp2, Nlgn1

GO term: regulation of circadian rhythm
Any process that modulates the frequency, rate or extent of a circadian rhythm. A circadian rhythm is a biological process in an organism that recurs with a regularity of approximately 24 hours.
Identifier: GO:0042752
Parent terms: is a regulation of biological process
Regulates: regulates circadian rhythm
Child terms with annotated genes: entrainment of circadian clock (27); regulation of circadian sleep/wake cycle (37); positive regulation of circadian rhythm (30); negative regulation of circadian rhythm (17); regulation of locomotor rhythm (4)
